Relations of Homo sapiens ZNF229 in curated interaction databases, through Pathway Commons

ZNF229 interacts with CABP5 (IntAct/BioGRID) [PMID 32296183]; CUL3 (BioGRID) [PMID 35563538]; NDEL1 (IntAct) [PMID 31413325]; TPM2 (IntAct/BioGRID) [PMID 32296183].